Relations of Homo sapiens LMNTD1 in curated interaction databases, through Pathway Commons

LMNTD1 interacts with APP (BioGRID) [PMID 21832049]; BRCA1 (BioGRID) [PMID 25184681]; H2BC21 (IntAct/BioGRID) [PMID 30021884].